Organism: Mus musculus (genes given as human orthologs)
Source: Harmonizome dataset WikiPathways Pathways 2014
Set type: pathway

Genes (8):
ACE, AGT, AGTR1, AGTR2, BDKRB2, KNG1, NOS3, REN

Set: ACE Inhibitor Pathway(Mus musculus)
Link: http://www.wikipathways.org/instance/WP396_r71314
